# hsa-miR-141

Organism: Homo sapiens
Source: Harmonizome dataset TargetScan Predicted Conserved microRNA Targets
Set type: microRNA
Association: target gene-microRNA associations predicted using conserved miRNA seed sequences
Measurement: association by computational motif search

Genes (741):
TFAP2B, MAGED4, SCD5, SLC38A9, PLEK, MIMS1, RCOR3, PIGW, PTPRD, MAGED4B, DSTYK, NCKAP5, CDC14A, B3GNT5, ZFR, BRD3, PLXNA4, TTLL7, DOCK4, MYT1L, UACA, STAT4, CCND2, DUSP3, SLC20A1,
HGF, EPHA2, ANP32E, LSAMP, HCN1, LPAR3, SCHIP1, PLAG1, ATXN7, IQCJ-SCHIP1, ABL2, CFAP20DC, DNAJC13, GLS, TRHDE, RBM24, TGFB2, TRAPPC2, MCOLN3, STX2, MIER1, ZNHIT3, ZEB2, MYRIP, SAR1A,
TMEM135, LYPLA1, RWDD4, TSC1, TCF4, CIAO1, ZDHHC21, HMG20A, CALCR, CXCL12, RANBP6, CBL, ATP8A1, CEP152, CCNE2, KMT2A, DR1, SPAG9, WTAP, TMEM170B, FHIP2A, ACOT7, MYBL1, PTPRG, YAF2,
RNFT1, GRB2, MYH10, TFAP2C, RNF145, SAXO6, ACO1, URGCP, PHYHIPL, NUFIP2, PANK3, YTHDF2, KPNA3, HCAR3, TMEM130, RARB, ATL1, RAB8B, AKAP11, FOXC1, HCAR2, CTNND2, NUDCD1, NSD2, TLCD4,
PLXDC1, TNKS2, MAP7D1, ATP8A2, MINDY3, KEAP1, KLF12, PPM1A, ZCCHC24, PCDH9, MN1, NME1, DCP2, CCDC80, APBB2, TADA1, HNRNPF, SLC35A1, GNL1, FBXL2, IRS2, SUPT6H, SLC16A7, DTL, CEP120,
ENPP5, EXOSC2, TTC28, FAM91A1, SRC, HOXC13, TAB2, VGLL3, PEX5, CLASP2, FUS, ARFGEF2, TNS3, SOX17, TNS1, EDEM1, C1orf21, TCERG1, NRP1, ELMOD1, SOX11, MAP2K4, RBM12, SIRT1, FRMD4A,
KIAA0408, TET1, MBNL1, WAPL, LONRF2, GLCCI1, EXOC7, FAM168B, NPAS3, ZNF618, LMO3, ADRB1, EVI5L, WDR31, PHLPP2, TTBK2, ELAVL2, RFTN1, ZNF644, CDK13, PRKAR1A, PEG3, DLC1, FOXA1, DMWD,
ELMOD2, PTCH1, RIMS1, TM4SF1, RHEB, SP4, PAQR9, TNFAIP3, ANKRD44, TTR, ZNF660, ZNF385D, TCF12, KLHDC10, PLCB4, ERC2, TTPAL, SLC18A2, VSIG8, SIRAL1, FKBP5, NDFIP2, PCNX4, CDC25B, PAX3,
OLIG3, SOBP, THSD7A, NRIP3, TSHZ3, YWHAG, GATA6, SYN3, SLC35D1, IGF2BP2, PITX2, CCDC6, DCUN1D3, CDC42EP3, KATNAL1, ATP5MG, CFAP44, SLC39A9, CSNK1G3, YAP1, CDV3, IFFO2, CRMP1, MNX1, ADD3,
KHDRBS2, FAM220A, STRN, ST3GAL5, RAPGEF5, TMED9, ARPC5, ITPRIPL2, RMP64, SLC25A3, GPR12, KCNJ2, PDCD4, RAB38, ZYG11B, GOLM1, EGLN1, POT1, WIPF1, MAP2K7, RASSF8, FAXC, BHLHE40, ATF6, ATAT1,
FBXW2, RBM20, SCN7A, BAHD1, CHKA, DIP2B, TP53INP1, CLIP2, MSANTD4, COQ7, PROSER2, ARHGEF18, STX16, TPH2, GAB1, VCAN, GPC2, ABCC12, BRD4, CELF1, SOX5, NAMPT, USP14, LAMTOR3, FOXJ3,
OTUD3, FOXP1, PALM2AKAP2, OSBPL11, ITSN1, HMGCS1, TIAM1, SIPA1L2, MBTPS2, ATP2A2, PGRMC2, SIAH1, SEPTIN7, FNBP1L, RBM33, LUC7L3, OXSR1, LDLRAD4, LPIN2, ZNF629, WDR43, SFPQ, FSD1L, ATF5, SDC2,
CYRIA, MEGF9, MYSM1, ZMPSTE24, NRXN1, NEK6, ATP6V1A, SERF2, PDZD2, KALRN, PCGF3, LHX1, MAP7D3, C1GALT1, KDM2B, OSBPL6, MARCHF7, STIMATE, RAB5A, GNG7, MMP24, NECAB1, MBTD1, SMC5, ZNF592,
RFX1, CHD9, VPS26B, HOXC9, LUZP6, CLOCK, CYP26B1, PPARA, IKZF2, GRIN2D, GPR6, RNF185, ZEB1, SYNPO2, ST3GAL3, RHOBTB1, ARHGAP23, S100PBP, CTBP2, NXPH2, MTPN, ANKFY1, NAB1, ELF2, ELAVL4,
E2F3, UNC5C, DAPK1, SLC14A1, QSER1, EXOC5, KIF17, CSNK2A1, HECTD1, TET3, TENM3, KCTD20, CRLF3, CUL3, MAP4K4, MPPED2, HSPA13, SRCAP, CACNA1I, IGF2, AGFG2, STXBP5, MTF2, TRIM23, ARK2N,
SNX18, ARL4A, CUL4B, ANKLE2, ESRP1, PTEN, MAP3K2, IFNAR1, SLC17A6, FOXJ1, YPEL5, AMPD2, DIXDC1, DDX5, HDAC4, LRRTM2, MACF1, ATRN, PSMF1, SNAP91, NR2C2, SON, LRP1B, YY1, NFYB,
KIF3A, STAT5B, LENG8, ASTN1, KAT6B, GOLM2, SIK1, TTYH2, SVIL, MSL1, INO80D, LHX6, PRKCE, TMEM237, WDR81, CHD2, U2SURP, ATXN7L1, CSNK1E, PITPNB, MARK1, ASXL1, PPT2, SESN2, ZCCHC3,
GPD1, RTN4RL1, NRCAM, DIS3, RAPGEF2, RAB10, LRRC8A, FBRS, HOXA11, IGDCC4, RALGPS2, KIAA1217, RHPN2, ZBTB18, SYT4, SPRYD3, ATP6V1B2, MDGA1, MIB1, TAPT1, KMT2C, CCNT2, SLC5A3, PRDM10, NCAM1,
IPO5, REEP3, CCNL2, PAQR7, EPN1, RTL9, CDS2, UBA6, ANKRD50, TFAP2A, ERG, BCAP29, CORO1C, TBR1, COL4A6, EPHA7, DUSP7, ATP1B1, SLC23A2, ZBTB46, MTMR12, SORBS2, CREBRF, GIGYF1, PPHLN1,
PPP2R2A, BACH2, PYM1, SEC11A, PPM1E, GPM6B, FOXA2, CACNA1E, MPRIP, SIDT2, RNF44, NAA60, SNRK, TRAM2, SLC6A9, PDXP, PRTG, SIX1, GJC1, EGR2, CCDC85C, PLEKHA8, TRAPPC8, GPHN, LNPK,
JMJD1C, PAPOLG, PPP3R1, GPRC5C, PPP2CA, RBMS1, TLK1, DZIP1, CSF3, PPP1R15B, MAP3K3, BMAL1, CDK6, HS2ST1, PLCXD3, CHP1, BEND4, ZBTB20, RABGAP1, CTNNA1, CDC25A, MAPK1IP1L, GRIN3A, TENT5C, IRF2BPL,
LMBR1, ULK2, GOSR2, GNB4, PDPR, SIM2, FBXL20, APPBP2, ABCE1, CNEP1R1, FOXP2, IGSF9B, FAM8A1, SLC29A2, GLI2, PLAGL2, UBE2Z, ARHGAP24, SPOCK2, DEK, DDIT4L, MTSS1, PEAK1, CLCN5, THRB,
PAPPA, PLEKHB1, CAMSAP2, SLC1A1, GPR137C, SEMA6A, MAF, TM9SF4, MOB3B, ATP6V1C2, BAP1, MAGI2, NCAN, RNF4, HOXB5, MBNL3, TNRC6B, YTHDC1, RPH3AL, SLAIN2, MTCP1, GCNT2, RYBP, CRACD, CD47,
CELF6, SLC22A15, GPAT4, ZFAND5, HIPK2, STEAP2, OSBPL9, SLC26A7, SYNCRIP, CBX1, ATXN1, HYCC2, IDE, USP53, CFAP97, SMARCD1, GAREM1, PGRMC1, GEMIN5, HLF, ST8SIA2, PRKACB, NRP2, FZD4, PRICKLE1,
KIF1C, TFRC, MTCL3, NUMBL, CXADR, C6orf120, DCC, PCDH19, GPC6, WNT5A, KPNA4, NAA50, MARCHF1, OGT, KCTD12, HIC2, TMTC1, QKI, CERS6, PCM1, AGFG1, DLG3, ZNF704, UBAP1, FAT3,
RUNX1, NFASC, SRM, FBRSL1, PHC3, NAP1L1, AFF1, UBASH3B, GNA13, SRP72, WWTR1, ZBTB34, MYO5A, CANX, XKR7, WDFY3, RBM47, CPEB4, SNX22, DOLPP1, NR3C1, RAD23B, SCARB2, LGALSL, ZC3H4,
TXLNG, GLRX, FOXN3, SAMD8, PTP4A1, CPSF7, BEND3, ACVR1C, GATAD2B, CALU, USP9X, KLF3, CBX5, ZNF516, DRD2, EIF5, NCOA3, LYPD6, RGS7BP, BNC2, CYCS, C21orf91, MAPRE2, ZNF793, RABL6,
NUCKS1, PAQR5, MAPK1, LPP, CGGBP1, FRMD6, ATG7, KLF6, FBXL19, STK35, POU3F2, AGPS, ZMAT3, VASH2, ELL2, IGF1R, RNF38, NIPAL3, CDON, SOCS7, ENAH, SCN9A, TANC2, TNPO1, TRIM2,
SRSF12, CPD, ETNK1, GDF6, RAG1, EPHA5, PTPN14, CLIC5, MACC1, ZNF148, RRP15, NFIA, SNX27, DCX, CAMSAP1, NPTX1, SPRY4, PHF21A, KIAA1549L, RALGPS1, LRATD2, ZFTA, ARID5B, EIF4EBP2, CADM2,
RIMOC1, BMPR1B, IGF2BP1, CNP, RORA, ZSCAN29, HIPK1, SHROOM4, APOLD1, ESRRG, ANKRD52, BACE1, ZNF609, SLC6A17, LMLN, TNRC6C

Link: http://www.targetscan.org/cgi-bin/targetscan/vert_70/targetscan.cgi?mirg=hsa-miR-141
